Organism: Homo sapiens
Source: ChEA3 tissue library, brain
Content: genes co-expressed with the factor in samples of this tissue

Co-expressed genes (300):
HIGD1AP13, C1DP4, TAF9BP2, SOD2P1, INTU, NXNL2, ORC4, ARHGAP15, SLC30A4, EIF4E, MCTP2, UGGT2, TPH2, EVI5, CFAP69, TRAPPC3L, KCNE4, MORF4L1, TIGD1, FRK, SPATA6L, ABCC9, LCLAT1, CCDC82, PPP1R12A,
LPAR6, AKR1B15, POTEC, ETNK1, GADL1, HTN1, AL023806.1, OLA1P3, CYSLTR1, IGF1, AP002962.1, C18orf54, REXO1L1P, SUGT1, OR51Q1, TPTEP1, MIPOL1, AC008072.1, XAF1, ZC3H11D, LDHAL6CP, CCDC125, KYNU, CD96, RP11-153M7.3,
ALPK1, SLFN12L, ASB3, RPAP2, RP11-749H20.3, RDH16, EPPIN, TMEM154, ADH4, TMEM212, VNN3P, MEIOB, RP3-520B18.1, DYNAP, PARP15, SAR1A, ACSM2A, TECRL, TRPM7, RP11-259P15.4, TCAF2, TFPI, RP11-51L5.5, POGLUT1, PUS7L,
WDPCP, N4BP2L2, RP11-453N18.1, PDS5B, RP11-526A4.1, RALGAPA1P1, PTPN4, LINC02898, PCMTD1, RNF217, ANKRD36BP2, ARF6, SRSF6, AEBP2, GAST, MBD5, SCART1, ASTN2, MAP1B, GALR1, EXOGP1, CLK1, ZNF638, RP11-455G16.1, EYS,
HTN3, LINC00933, STRN3, CHD9, CEP350, ZSCAN30, PPP1CB, ATP10B, PPIP5K2, IGFL4, C1orf56, ANKLE1, WTAP, PTCD3, SULT1B1, FCRL5, SFT2D2, OR52V1P, ZNF471, DNAH7, STT3A, SHISA9, AVPR1B, IQCF3, CPLANE1,
FBXO15, MMP16, NLGN4Y, TBC1D32, CDK5P1, TENT2, APOL4, BAZ2B, RPL23AP80, ACSM2B, DZIP3, RP11-307A17.2, SERINC5, EFCAB6, KLRD1, ABCA9, WEE2, RIN2, CFAP54, DCUN1D4, FMO5, FAM47E, HACE1, FAM241A, MORC4,
RP11-572P18.1, RP11-484L7.2, FAM13C, CLN5, RP11-286N22.8, GSG1, TMEM182, NEDD4, FSIP2, PCDHA4, CAPS2, ARID1B, ERVW-1, TP53BP1, CYB5R4, ADAM28, ENAH, CCDC122, CALM2, AC006042.8, IFT81, TLK1, PRKD1, USP33, TMEM33,
CTD-2554C21.2, DELEC1, EFCAB3, CLEC17A, HTRA4, PLA2G7, HSD17B2, DCUN1D1, SLC38A6, PATE4, YTHDC2, TMEM41B, CCDC30, EFHC1, DUXAP9, PAFAH1B2, ADAM32, RP11-348H3.5, RP11-646I6.3, SEC22B, ZNF280D, ACOT11, KCNV1, POLK, NIBAN3,
RP11-351O1.4, ARL17B, B4GALNT2, INTS6, RP11-9J18.1, TAOK1, AC013267.1, RP11-490K7.4, GTF2IP7, UTS2B, ZNF519, FAM171B, CHP1, IGDCC4, ZNF518B, DCTN4, UGT2A1, RSPRY1, ALG10B, TBC1D8B, TEX35, OPHN1, SHPRH, VPS13B, TTC34,
TRIP11, CCDC90B, DPP10, KLHL28, MRPL42, PGGT1B, AKAP9, TBC1D8, REV3L, STMN1, TMEM135, FAM228B, BNIP3L, SHC4, SNRPGP10, CCDC169, RAPGEF2, CAPZA1, C1QTNF9, ZNF670-ZNF695, CTC-281F24.3, EFHB, MYOM3, SEPTIN7, PCMTD2,
ODF2L, SREK1, HELB, HAPSTR1, TSC22D2, WHAMMP3, SLC30A9, ZNF418, TSPAN6, RP11-744H18.1, NR2C1, CYSLTR2, MAS1, BLOC1S6, ANKRD20A19P, ACSS3, DUSP6, KPNA5, SPTLC3, ERO1A, RNF13, ANKRD10, ATP6V0D2, TTC6, RP11-169L17.3,
ZDHHC13, TBL1XR1, SHOC2, PDE6A, LPAL2, SLC22A25, REDIC1, ZNF284, ZMYM2, SYT14, MIR1915HG, RP11-536C10.3, SETP17, DMTF1, FAM117B, ZNF460, TMEM45A, CACUL1, ATP9B, MARCKS, DYNC2H1, CACNB2, CFLAR, RP11-124L9.2, ZNF286A

Transcription factor: ZNF846 (zinc finger protein 846)
